microRNA set: FMN binding (GO:0010181)
Species: Homo sapiens
Database: miEAA, GO Annotations indirect mature

microRNAs (174):
hsa-miR-4711-3p, hsa-miR-625-5p, hsa-miR-6830-3p, hsa-miR-3192-3p, hsa-miR-4665-5p, hsa-miR-5580-5p, hsa-miR-26a-2-3p, hsa-miR-5001-5p, hsa-miR-4770, hsa-miR-4435, hsa-miR-937-5p, hsa-miR-671-5p, hsa-miR-146a-5p, hsa-miR-511-5p, hsa-miR-4423-5p, hsa-miR-421, hsa-miR-367-3p, hsa-miR-30a-5p, hsa-miR-620, hsa-miR-1262, hsa-miR-4716-5p, hsa-miR-4786-5p, hsa-miR-4716-3p, hsa-miR-6715b-5p, hsa-miR-137-3p,
hsa-miR-1270, hsa-miR-3187-3p, hsa-miR-4800-3p, hsa-miR-653-3p, hsa-miR-335-5p, hsa-miR-7111-5p, hsa-miR-4778-5p, hsa-miR-3911, hsa-miR-4768-3p, hsa-miR-139-3p, hsa-miR-588, hsa-miR-762, hsa-miR-6760-3p, hsa-miR-4525, hsa-miR-4708-5p, hsa-miR-543, hsa-miR-6843-3p, hsa-miR-4531, hsa-miR-526b-5p, hsa-miR-516a-3p, hsa-miR-147a, hsa-miR-214-3p, hsa-miR-4762-3p, hsa-miR-6812-3p, hsa-miR-3646,
hsa-miR-5010-5p, hsa-miR-4723-5p, hsa-miR-1304-3p, hsa-miR-4433a-3p, hsa-miR-4447, hsa-miR-6836-5p, hsa-miR-516b-3p, hsa-miR-4492, hsa-miR-1208, hsa-miR-4446-3p, hsa-miR-532-5p, hsa-miR-335-3p, hsa-miR-4420, hsa-miR-6501-5p, hsa-miR-6849-3p, hsa-miR-92b-3p, hsa-miR-3136-5p, hsa-miR-339-5p, hsa-miR-6787-3p, hsa-miR-122-5p, hsa-miR-6794-5p, hsa-miR-125b-5p, hsa-miR-3663-5p, hsa-miR-6766-5p, hsa-miR-6732-5p,
hsa-miR-4755-3p, hsa-miR-197-3p, hsa-miR-495-5p, hsa-miR-92a-2-5p, hsa-miR-3135b, hsa-miR-4795-5p, hsa-miR-367-5p, hsa-miR-324-3p, hsa-miR-943, hsa-miR-6804-5p, hsa-miR-6805-5p, hsa-miR-3194-5p, hsa-miR-6090, hsa-miR-181b-3p, hsa-miR-4701-3p, hsa-miR-744-3p, hsa-miR-155-5p, hsa-miR-676-3p, hsa-miR-8058, hsa-miR-26a-5p, hsa-miR-376a-5p, hsa-miR-7162-5p, hsa-miR-2115-5p, hsa-miR-18a-3p, hsa-miR-16-5p,
hsa-miR-7110-5p, hsa-miR-6131, hsa-miR-6858-3p, hsa-miR-3121-3p, hsa-miR-6748-5p, hsa-miR-597-3p, hsa-miR-571, hsa-miR-3920, hsa-miR-29a-5p, hsa-miR-2054, hsa-miR-15b-5p, hsa-miR-24-3p, hsa-miR-32-5p, hsa-miR-3190-5p, hsa-miR-3622a-5p, hsa-miR-15a-5p, hsa-miR-1267, hsa-miR-382-5p, hsa-miR-504-3p, hsa-miR-4781-3p, hsa-let-7b-5p, hsa-miR-644a, hsa-miR-6870-5p, hsa-miR-19b-3p, hsa-miR-6088,
hsa-miR-4633-5p, hsa-miR-5009-5p, hsa-miR-4269, hsa-miR-195-5p, hsa-miR-1252-3p, hsa-miR-574-5p, hsa-miR-200c-3p, hsa-miR-4439, hsa-miR-6756-5p, hsa-miR-18a-5p, hsa-miR-6867-5p, hsa-miR-3926, hsa-miR-25-3p, hsa-miR-181b-2-3p, hsa-miR-6848-3p, hsa-miR-6823-5p, hsa-miR-6768-5p, hsa-miR-370-5p, hsa-miR-491-3p, hsa-miR-4709-5p, hsa-miR-143-3p, hsa-miR-4430, hsa-miR-4710, hsa-miR-670-5p, hsa-miR-4498,
hsa-miR-8485, hsa-miR-6499-3p, hsa-miR-6755-5p, hsa-miR-6842-5p, hsa-miR-6509-5p, hsa-miR-4701-5p, hsa-miR-4424, hsa-miR-6132, hsa-miR-4278, hsa-miR-143-5p, hsa-miR-4472, hsa-miR-1275, hsa-miR-548s, hsa-miR-7855-5p, hsa-miR-5698, hsa-miR-6736-5p, hsa-miR-92a-3p, hsa-miR-26a-1-3p, hsa-miR-4642, hsa-miR-6747-5p, hsa-miR-3652, hsa-miR-363-3p, hsa-miR-6752-5p, hsa-miR-4680-5p
